Organism: Macaca mulatta
Source: Gene Ontology annotations
Aspect: biological process
Evidence codes: IBA biological aspect of ancestor; IEA electronic annotation

Genes annotated directly: involved in, IEA; IBA (5):
ATP5F1A ATP5F1C ATP5F1D ATP5MC1 ATP5PD

Genes annotated directly: involved in, IBA; IEA (10):
- A0A1D5QMD2
- A0A5F7ZJD3
- ATP5MC2 (ATP synthase membrane subunit c locus 2)
- ATP5MC3 (ATP synthase membrane subunit c locus 3)
- ATP5PB (ATP synthase peripheral stalk-membrane subunit b)
- ATP6 (ATP synthase F0 subunit 6)
- F7ALL9
- LOC699117 (ATP synthase subunit d, mitochondrial-like)
- LOC706691 (ATP synthase, H+ transporting, mitochondrial Fo complex, subunit C3 (subunit 9)-like)
- LOC707476 (ATP synthase, H+ transporting, mitochondrial Fo complex, subunit C1 (subunit 9)-like)

Genes annotated directly: involved in, IEA (10):
A0A5F8AJS7, ATP5F1B, ATP5F1E, ATP5ME, ATP5MG, ATP5PF, ATP8, DONSON, F6ZYK2, F7GMK9

Further genes annotated to more specific terms (3):
A0A5F7ZTZ8, MIMS2, STOML2

GO term: proton motive force-driven ATP synthesis
The chemical reactions and pathways resulting in the formation of ATP driven by transport of protons across a membrane to generate an electrochemical gradient (proton-motive force).
Identifier: GO:0015986
Parent terms: is a ATP biosynthetic process
Child terms with annotated genes: proton motive force-driven mitochondrial ATP synthesis (16)
